# Mitochondrial Myopathy, Infantile, Transient

Organism: Rattus norvegicus
Source: Rat Genome Database disease ontology annotations
Evidence codes: ISO sequence orthology

Infantile mitochondrial myopathy due to reversible COX deficiency is a rare mitochondrial disorder characterized by onset in infancy of severe hypotonia and generalized muscle weakness associated with lactic acidosis.

Genes annotated directly (2):
- mt-Cytb (cytochrome b, mitochondrial): ISO from ClinVar PMID:10502593
- mt-Nd5 (NADH dehydrogenase 5, mitochondrial): ISO from ClinVar PMID:20018511

Identifier: DOID:9007527
Synonyms: COX DEFICIENCY MYOPATHY, INFANTILE, TRANSIENT; Mitochondrial myopathy, infantile, due to reversible cytochrome c oxidase deficiency; MITOCHONDRIAL MYOPATHY, INFANTILE, TRANSIENT, DUE TO RESPIRATORY CHAIN DEFICIENCY; MITOCHONDRIAL MYOPATHY WITH REVERSIBLE CYTOCHROME C OXIDASE DEFICIENCY; MMIT; RESPIRATORY CHAIN DEFICIENCY, INFANTILE, TRANSIENT
Parent terms: is a mitochondrial myopathy
